# ribonucleoprotein complex assembly (GO:0022618)

Organism: Drosophila melanogaster
Source: FlyEnrichr library GO Biological Process 2018
Set type: genes annotated to a Gene Ontology biological process

Genes (106):
- CG7564 (uncharacterized protein)
- ppan (peter pan)
- Non3 (Novel nucleolar protein 3)
- eIF4H1 (eukaryotic translation initiation factor 4H1)
- AGO1 (Argonaute-1)
- spn-E (spindle E)
- bru3 (bruno 3)
- CG1785 (uncharacterized protein)
- Patr-1 (Protein associated with topo II related - 1)
- CG7488 (uncharacterized protein)
- SmE (Small ribonucleoprotein particle protein SmE)
- mRpL20 (mitochondrial ribosomal protein L20)
- RpL11 (Ribosomal protein L11)
- eIF2D (eukaryotic translation initiation factor 2D)
- CG11583 (uncharacterized protein)
- RpL5 (Ribosomal protein L5)
- CG3198 (uncharacterized protein)
- DENR (Density regulated protein)
- SmD2 (Small ribonucleoprotein particle protein SmD2)
- rictor (rapamycin-insensitive companion of Tor)
- CG13185 (uncharacterized protein)
- RpS19b (Ribosomal protein S19b)
- crn (crooked neck)
- aub (aubergine)
- SmD1 (Small ribonucleoprotein particle protein SmD1)
- CG10055 (uncharacterized protein)
- Sf3a2 (Splicing factor 3a subunit 2)
- RpS14b (Ribosomal protein S14b)
- RpS28b (Ribosomal protein S28b)
- CG9667 (uncharacterized protein)
- Edc3 (Enhancer of decapping 3)
- Sf3b1 (Splicing factor 3b subunit 1)
- RpL24 (Ribosomal protein L24)
- hyx (hyrax)
- CG10185 (uncharacterized protein)
- Brr2 (Brr2 U5 snRNP complex subunit)
- Gem3 (Gemin 3)
- eIF2beta (eukaryotic translation initiation factor 2 subunit beta)
- mRpS7 (mitochondrial ribosomal protein S7)
- CG6999 (uncharacterized protein)
- AGO2 (Argonaute 2)
- Gem2 (Gemin 2)
- rig (rigor mortis)
- RpS28-like (Ribosomal protein S28-like)
- RpLP0 (Ribosomal protein LP0)
- Polr2D (RNA polymerase II subunit D)
- RpS5a (Ribosomal protein S5a)
- CG6712 (uncharacterized protein)
- hfp (half pint)
- RpL23A (Ribosomal protein L23A)
- bru1 (bruno 1)
- RpL24-like (Ribosomal protein L24-like)
- CG11726 (uncharacterized protein)
- tra2 (transformer 2)
- RpS10b (Ribosomal protein S10b)
- CG32706 (uncharacterized protein)
- Prp18 (Prp18)
- RpL12 (Ribosomal protein L12)
- RpS15 (Ribosomal protein S15)
- CG17768 (uncharacterized protein)
- bru2 (bruno 2)
- mRpS11 (mitochondrial ribosomal protein S11)
- CG40813 (uncharacterized protein)
- CG6220 (uncharacterized protein)
- MCTS1 (Malignant T cell amplified sequence 1)
- CG32708 (uncharacterized protein)
- CG14641 (uncharacterized protein)
- Ge-1 (Ge-1)
- eIF6 (eukaryotic translation initiation factor 6)
- RpS27 (Ribosomal protein S27)
- RpLP0-like (Ribosomal protein LP0-like)
- SmD3 (Small ribonucleoprotein particle protein SmD3)
- RpL6 (Ribosomal protein L6)
- me31B (maternal expression at 31B)
- CG9107 (uncharacterized protein)
- CG10993 (uncharacterized protein)
- eIF1 (eukaryotic translation initiation factor 1)
- CG8565 (uncharacterized protein)
- sta (stubarista)
- RpS19a (Ribosomal protein S19a)
- Sin1 (SAPK-interacting protein 1)
- Smn (survival motor neuron)
- RpS14a (Ribosomal protein S14a)
- tra (transformer)
- Nle (Notchless)
- Atx2 (Ataxin-2)
- Dhc64C (Dynein heavy chain 64C)
- Srpk79D (Serine-arginine protein kinase at 79D)
- eIF3a (eukaryotic translation initiation factor 3 subunit a)
- CG7102 (uncharacterized protein)
- LSm1 (Like Sm 1)
- fand (fandango)
- mRpL11 (mitochondrial ribosomal protein L11)
- eIF4B (eukaryotic translation initiation factor 4B)
- RpS28a (Ribosomal protein S28a)
- RpL10 (Ribosomal protein L10)
- RpS10a (Ribosomal protein S10a)
- Dcr-2 (Dicer-2)
- RpS5b (Ribosomal protein S5b)
- RpL38 (Ribosomal protein L38)
- eIF4H2 (eukaryotic translation initiation factor 4H2)
- eIF2gamma (eukaryotic translation initiation factor 2 subunit gamma)
- Prp19 (Pre-RNA processing factor 19)
- RpL3 (Ribosomal protein L3)
- SRPK (SR Protein Kinase)
- LSm3 (Like Sm 3)
